GO term: oxygen carrier activity
Species: Caenorhabditis elegans
Database: Gene Ontology annotations
Description: Binding to oxygen and delivering it to an acceptor molecule or a specific location.
Identifier: GO:0005344
Parent terms: is a molecular carrier activity
Aspect: molecular function
Evidence codes: IBA biological aspect of ancestor

Genes annotated directly: enables, IBA (15):
glb-16 glb-19 glb-24 glb-25 glb-26 glb-27 glb-29 glb-3 glb-32 glb-34 glb-5 glb-6 glb-7 glb-8 glb-9
